Disease: nonsyndromic congenital nail disorder 4
Species: Danio rerio
Database: Alliance of Genome Resources disease annotations
Description: A nonsyndromic congenital nail disorder that is characterized by complete absence or severe hypoplasia of all fingernails and toenails without significant bone anomalies, and that has material basis in homozygous or compound heterozygous mutation in the R-spondin-4 gene on chromosome 20p13.
Identifier: DOID:0080082
Synonyms: Anonychia; ANONYCHIA/HYPONYCHIA CONGENITA; anonychia congenita; ANONYCHIA TOTALIS; Hyponychia congenita; NDNC4
Parent terms: is a autosomal recessive disease; is a nonsyndromic congenital nail disorder
Evidence codes: IEA electronic annotation

Associated genes (1):
- rspo4 (R-spondin 4): implicated via orthology, IEA based on RSPO4 (Hsa)
